Histone lysine demethylase PHF8 (PHF8)
Therapeutic Target Database, literature-reported target

Gene: PHF8
Synonyms: ZNF422; PHD finger protein 8; KIAA1111
Class: Paired donor oxygen oxidoreductase
EC number: EC 1.14.11.27
Function: Demethylates mono- and dimethylated histone H3 'Lys-9' residue (H3K9Me1 and H3K9Me2), dimethylated H3 'Lys-27' (H3K27Me2) and monomethylated histone H4 'Lys-20' residue (H4K20Me1). Acts as a transcription activator as H3K9Me1, H3K9Me2, H3K27Me2 and H4K20Me1 are epigenetic repressive marks. Involved in cell cycle progression by being required to control G1-S transition. Acts as a coactivator of rDNA transcription, by activating polymerase I (pol I) mediated transcription of rRNA genes. Required for brain development, probably by regulating expression of neuron-specific genes. Only has activity toward H4K20Me1 when nucleosome is used as a substrate and when not histone octamer is used as substrate. May also have weak activity toward dimethylated H3 'Lys-36' (H3K36Me2), however, the relevance of this result remains unsure in vivo. Specifically binds trimethylated 'Lys-4' of histone H3 (H3K4me3), affecting histone demethylase specificity: has weak activity toward H3K9Me2 in absence of H3K4me3, while it has high activity toward H3K9me2 when binding H3K4me3. Histone lysine demethylase with selectivity for the di- and monomethyl states that plays a key role cell cycle progression, rDNA transcription and brain development.

Drugs by highest clinical status
Investigative: daminozide (inhibitor)
